Organism: Macaca mulatta
Source: Gene Ontology annotations
Aspect: biological process
Evidence codes: IEA electronic annotation; ISS sequence or structural similarity

Genes annotated directly (1):
- CRHR1 (corticotropin releasing hormone receptor 1): involved in, IEA; ISS

GO term: regulation of corticosterone secretion
Any process that modulates the frequency, rate or extent of corticosterone secretion.
Identifier: GO:2000852
Parent terms: is a regulation of glucocorticoid secretion
Regulates: regulates corticosterone secretion
